Phenotype: adult dorsal vessel
Species: Drosophila melanogaster
Database: FlyBase phenotype annotations (phenotypic class, or the anatomical structure affected)
Description: Dorsal vessel of the adult. It extends from the sixth abdominal segment to the dorsal anterior region of the brain (Curtis et al., 1999). The anterior portion, which is devoid of ostia, is the aorta, while the posterior (caudal) region, which has ostia, forms the heart proper.
Identifier: FBbt:00003152
Parent terms: is a dorsal vessel; part of adult circulatory system
Child terms with annotated genes: adult heart (61); adult pericardial cell (1); adult ostium (2); adult cardial cell (1)

Genes whose perturbation gives this phenotype (1):
- Hand (hand): Hand<173> PMID:17904115

Further genes annotated to more specific terms (61):
- ana3 (anastral spindle 3)
- Ca-alpha1D (Ca[2+]-channel protein alpha[[1]] subunit D)
- Ca-alpha1T (Ca[2+]-channel protein alpha[[1]] subunit T)
- cac (cacophony)
- CaMKII (Calcium/calmodulin-dependent protein kinase II)
- CAP (CAP)
- CCT1 (Chaperonin containing TCP1 subunit 1)
- CCT3 (Chaperonin containing TCP1 subunit 3)
- CCT5 (Chaperonin containing TCP1 subunit 5)
- CCT6 (Chaperonin containing TCP1 subunit 6)
- CCT7 (Chaperonin containing TCP1 subunit 7)
- cher (cheerio)
- chico (chico)
- Clk (Clock)
- CLS (Cardiolipin synthase)
- CrebB (Cyclic-AMP response element binding protein B)
- Creld (Cysteine rich with EGF like domains)
- Crtc (CREB-regulated transcription coactivator)
- cyc (cycle)
- eas (easily shocked)
- for (foraging)
- HDAC1 (Histone deacetylase 1)
- KCNQ (KCNQ potassium channel)
- Klf15 (Kruppel-like factor 15)
- l(2)efl (lethal (2) essential for life)
- lbe (ladybird early)
- Mhc (Myosin heavy chain)
- mir-276a (mir-276a stem loop)
- mir-276b (mir-276b stem loop)
- mRpS33 (mitochondrial ribosomal protein S33)
- para (paralytic)
- park (parkin)
- per (period)
- pnr (pannier)
- Pp2B-14D (Protein phosphatase 2B at 14D)
- pygo (pygopus)
- RpL27A (Ribosomal protein L27A)
- RpL5 (Ribosomal protein L5)
- RpLP1 (Ribosomal protein LP1)
- RpS13 (Ribosomal protein S13)
- RpS17 (Ribosomal protein S17)
- RpS3 (Ribosomal protein S3)
- RpS3A (Ribosomal protein S3A)
- RpS5a (Ribosomal protein S5a)
- rsh (radish)
- ru (roughoid)
- RyR (Ryanodine receptor)
- sand (sandman)
- Sap-r (Saposin-related)
- Scgdelta (Sarcoglycan delta)
- SERCA (Sarco/endoplasmic reticulum Ca(2+)-ATPase)
- sima (similar)
- Sod2 (Superoxide dismutase 2 (Mn))
- spi (spitz)
- tim (timeless)
- tin (tinman)
- Tm2 (Tropomyosin 2)
- up (upheld)
- v (vermilion)
- wry (weary)
- wupA (wings up A)
